ZR-75-30
Homo sapiens, Harmonizome dataset Sanger Dependency Map Cancer Cell Line Proteomics

cell line derived from Breast Carcinoma Metastasis (Cell Model Passports, SIDM00971)

Link: https://cellmodelpassports.sanger.ac.uk/passports/SIDM00971
Set type: cell line
Association: gene-cell line associations by differential expression of genes across cell lines
Measurement: protein expression by mass spectrometry

Higher abundance (99):
- HIBCH (3-hydroxyisobutyryl-CoA hydrolase)
- PPT1 (palmitoyl-protein thioesterase 1)
- GLT8D1 (glycosyltransferase 8 domain containing 1)
- ACOT13 (acyl-CoA thioesterase 13)
- SEC16A (SEC16 homolog A, endoplasmic reticulum export factor)
- ERGIC1 (endoplasmic reticulum-golgi intermediate compartment 1)
- SCP2 (sterol carrier protein 2)
- VTI1B (vesicle transport through interaction with t-SNAREs 1B)
- UGDH (UDP-glucose 6-dehydrogenase)
- AKAP1 (A-kinase anchoring protein 1)
- PIP4K2B (phosphatidylinositol-5-phosphate 4-kinase type 2 beta)
- SNX11 (sorting nexin 11)
- VMA12 (vacuolar ATPase assembly factor VMA12)
- ARFIP2 (ARF interacting protein 2)
- IARS2 (isoleucyl-tRNA synthetase 2, mitochondrial)
- MIA3 (MIA SH3 domain ER export factor 3)
- ASB6 (ankyrin repeat and SOCS box containing 6)
- INF2 (inverted formin 2)
- GLRX5 (glutaredoxin 5)
- ALDH6A1 (aldehyde dehydrogenase 6 family member A1)
- ACSL1 (acyl-CoA synthetase long chain family member 1)
- FAAH (fatty acid amide hydrolase)
- NAPA (NSF attachment protein alpha)
- POLD1 (DNA polymerase delta 1, catalytic subunit)
- WFS1 (wolframin ER transmembrane glycoprotein)
- GCAT (glycine C-acetyltransferase)
- ARL6IP5 (ARF like GTPase 6 interacting protein 5)
- REEP6 (receptor accessory protein 6)
- CBX1 (chromobox 1)
- ACADSB (acyl-CoA dehydrogenase short/branched chain)
- TMEM63A (transmembrane protein 63A)
- BLTP2 (bridge-like lipid transfer protein family member 2)
- NTPCR (nucleoside-triphosphatase, cancer-related)
- TRPM4 (transient receptor potential cation channel subfamily M member 4)
- PREX1 (phosphatidylinositol-3,4,5-trisphosphate dependent Rac exchange factor 1)
- HEBP2 (heme binding protein 2)
- ACBD3 (acyl-CoA binding domain containing 3)
- EPSTI1 (epithelial stromal interaction 1)
- CYC1 (cytochrome c1)
- LOC105369582
- GOLM1 (golgi membrane protein 1)
- GOLGB1 (golgin B1)
- S100A16 (S100 calcium binding protein A16)
- PDXDC1 (pyridoxal dependent decarboxylase domain containing 1)
- GUK1 (guanylate kinase 1)
- IDH2 (isocitrate dehydrogenase (NADP(+)) 2)
- FASN (fatty acid synthase)
- MAVS (mitochondrial antiviral signaling protein)
- ABHD11 (abhydrolase domain containing 11)
- CTSD (cathepsin D)
- FMOD (fibromodulin)
- LYPLAL1 (lysophospholipase like 1)
- PYROXD2 (pyridine nucleotide-disulphide oxidoreductase domain 2)
- GOLGA5 (golgin A5)
- ISOC2 (isochorismatase domain containing 2)
- MCCC2 (methylcrotonyl-CoA carboxylase subunit 2)
- ERBB2 (erb-b2 receptor tyrosine kinase 2)
- ALDH18A1 (aldehyde dehydrogenase 18 family member A1)
- DHCR24 (24-dehydrocholesterol reductase)
- CISD3 (CDGSH iron sulfur domain 3)
- DCXR (dicarbonyl and L-xylulose reductase)
- GLUD1 (glutamate dehydrogenase 1)
- BCAT2 (branched chain amino acid transaminase 2)
- TRPS1 (transcriptional repressor GATA binding 1)
- ACSF2 (acyl-CoA synthetase family member 2)
- BSPRY (B-box and SPRY domain containing)
- PYCR2 (pyrroline-5-carboxylate reductase 2)
- ZBTB18 (zinc finger and BTB domain containing 18)
- TMED2 (transmembrane p24 trafficking protein 2)
- MIEN1 (migration and invasion enhancer 1)
- GM2A (ganglioside GM2 activator)
- RMND1 (required for meiotic nuclear division 1 homolog)
- PEX11B (peroxisomal biogenesis factor 11 beta)
- ZNF652 (zinc finger protein 652)
- PTPN12 (protein tyrosine phosphatase non-receptor type 12)
- SEC13 (SEC13 homolog, nuclear pore and COPII component)
- MYO18A (myosin XVIIIA)
- FARP1 (FERM, ARH/RhoGEF and pleckstrin domain protein 1)
- ABAT (4-aminobutyrate aminotransferase)
- POLDIP2 (DNA polymerase delta interacting protein 2)
- CANT1 (calcium activated nucleotidase 1)
- REEP5 (receptor accessory protein 5)
- EBAG9 (estrogen receptor binding site associated antigen 9)
- PCCB (propionyl-CoA carboxylase subunit beta)
- NUCB2 (nucleobindin 2)
- BCAS1 (brain enriched myelin associated protein 1)
- LASP1 (LIM and SH3 protein 1)
- PCCA (propionyl-CoA carboxylase subunit alpha)
- CYB5R1 (cytochrome b5 reductase 1)
- PRODH (proline dehydrogenase 1)
- CAT (catalase)
- PPP1R9B (protein phosphatase 1 regulatory subunit 9B)
- SCPEP1 (serine carboxypeptidase 1)
- DECR2 (2,4-dienoyl-CoA reductase 2)
- BROX (BRO1 domain and CAAX motif containing)
- CRAT (carnitine O-acetyltransferase)
- BLVRB (biliverdin reductase B)
- TGFBR2 (transforming growth factor beta receptor 2)
- VMA22 (vacuolar ATPase assembly factor VMA22)

Lower abundance (100):
FKBP9, LDHB, OGFR, SASH3, EIF2AK2, SLC6A6, AKAP13, RALBP1, PDE6D, KIDINS220, PHRF1, SERF2, SLC20A1, HTRA3, ATAD3B, CLMP, SLX9, EXOSC4, EXOSC2, PDLIM2, TRMT61A, CBX3, SYNRG, GALNS, AP3S2,
MRTO4, ME2, TMEM209, ABCF2, EXOSC6, PAFAH1B1, TRIP13, HOOK3, RBMX2, WDR46, KIF2C, WRNIP1, HDHD2, TRAF2, BMS1, EXOSC8, EXOSC5, PFKM, CLN6, PIK3C2A, BSG, SIPA1, FKBP14, FOSL2, TBC1D22A,
SDAD1, UACA, GPATCH4, MOV10, EXOSC10, MCFD2, FKBP5, WDR70, DNAAF10, UBE2S, TAF9, WDR74, BUD13, CDYL, CTTNBP2NL, MNAT1, RBPJ, USP14, RIOK2, ARMC6, WDR27, RFC2, HMGN4, HK2, FCRLA,
ADAMTS12, TRIM16, CTSC, KLF16, PRR11, SPATS2, TRIM56, MAFA, CHTF8, PRKAR1A, IL1RAP, FAIM, EXOSC9, CWC27, TRAJ9, CCDC117, NEK7, CHAF1B, RPAP3, CCDC71, GPALPP1, CLP1, MAP7D1, HRCT1, ACKR3
